nucleosome assembly (GO:0006334)
Mus musculus, miEAA, GO Annotations indirect mature

microRNAs (63):
mmu-miR-1187, mmu-miR-1192, mmu-miR-1198-5p, mmu-miR-124-3p, mmu-miR-124-5p, mmu-miR-129-5p, mmu-miR-136-5p, mmu-miR-142a-3p, mmu-miR-145a-5p, mmu-miR-154-3p, mmu-miR-15a-5p, mmu-miR-17-5p, mmu-miR-181a-5p, mmu-miR-181b-5p, mmu-miR-181c-5p, mmu-miR-181d-5p, mmu-miR-19b-3p, mmu-miR-202-3p, mmu-miR-202-5p, mmu-miR-223-3p, mmu-miR-24-3p, mmu-miR-26a-5p, mmu-miR-297a-5p, mmu-miR-301b-3p, mmu-miR-3082-3p,
mmu-miR-30e-5p, mmu-miR-324-3p, mmu-miR-329-3p, mmu-miR-340-5p, mmu-miR-343, mmu-miR-346-5p, mmu-miR-3473c, mmu-miR-3473d, mmu-miR-34b-5p, mmu-miR-362-3p, mmu-miR-362-5p, mmu-miR-377-3p, mmu-miR-3967, mmu-miR-466a-5p, mmu-miR-466d-5p, mmu-miR-466e-5p, mmu-miR-466f-3p, mmu-miR-466i-3p, mmu-miR-466i-5p, mmu-miR-466k, mmu-miR-466l-5p, mmu-miR-466p-5p, mmu-miR-466q, mmu-miR-467f, mmu-miR-485-3p,
mmu-miR-495-3p, mmu-miR-509-5p, mmu-miR-511-3p, mmu-miR-5121, mmu-miR-543-3p, mmu-miR-669c-3p, mmu-miR-674-5p, mmu-miR-680, mmu-miR-686, mmu-miR-703, mmu-miR-706, mmu-miR-712-5p, mmu-miR-99a-5p
